microtubule end
Macaca mulatta, Gene Ontology annotations

Any end of a microtubule. Microtubule ends differ in that the so-called microtubule plus-end is the one that preferentially grows by polymerization, with respect to the minus-end.

Identifier: GO:1990752
Parent terms: is a cellular anatomical structure; part of microtubule
Child terms with annotated genes: microtubule plus-end (23); microtubule minus-end (6); mitotic spindle astral microtubule end (3)
Aspect: cellular component
Evidence codes: IBA biological aspect of ancestor; IEA electronic annotation

Genes annotated directly (3):
- NAV3 (neuron navigator 3): colocalizes with, IBA; IEA
- KIF18B (kinesin family member 18B): located in, IEA
- CAMSAP2 (calmodulin regulated spectrin associated protein family member 2): located in, IEA

Further genes annotated to more specific terms (27):
ABRAXAS2 ASPM CAMSAP1 CAMSAP3 CDK5RAP2 CKAP5 CLIP1 CLIP2 CLIP3 CLIP4 DCTN1 GAS2L1 GAS2L2 KIF2C KNSTRN MAPRE1 MAPRE2 MAPRE3 MISP NCKAP5 NCKAP5L NUMA1 SLAIN1 SLAIN2 SPAG5
TBCB TUBA4A
